Organism: Homo sapiens
Source: miEAA, miRTarBase mature

microRNAs (79):
hsa-let-7i-3p, hsa-miR-1-3p, hsa-miR-1236-3p, hsa-miR-1238-3p, hsa-miR-130b-5p, hsa-miR-141-5p, hsa-miR-145-5p, hsa-miR-1470, hsa-miR-204-5p, hsa-miR-211-5p, hsa-miR-2115-5p, hsa-miR-2276-5p, hsa-miR-3124-3p, hsa-miR-3148, hsa-miR-3182, hsa-miR-3183, hsa-miR-335-3p, hsa-miR-3613-3p, hsa-miR-3646, hsa-miR-3662, hsa-miR-3667-5p, hsa-miR-3927-5p, hsa-miR-3978, hsa-miR-4287, hsa-miR-4469,
hsa-miR-4520-2-3p, hsa-miR-4520-3p, hsa-miR-4529-3p, hsa-miR-4652-3p, hsa-miR-4659a-3p, hsa-miR-4659b-3p, hsa-miR-4667-3p, hsa-miR-4685-3p, hsa-miR-4691-5p, hsa-miR-4713-5p, hsa-miR-4723-3p, hsa-miR-4753-3p, hsa-miR-4755-5p, hsa-miR-4768-5p, hsa-miR-4778-3p, hsa-miR-4778-5p, hsa-miR-5006-3p, hsa-miR-5088-3p, hsa-miR-516a-3p, hsa-miR-516b-3p, hsa-miR-548ac, hsa-miR-548as-3p, hsa-miR-548bb-3p, hsa-miR-548d-3p, hsa-miR-548h-3p,
hsa-miR-548z, hsa-miR-5571-5p, hsa-miR-5591-3p, hsa-miR-607, hsa-miR-6124, hsa-miR-623, hsa-miR-627-3p, hsa-miR-629-3p, hsa-miR-642a-5p, hsa-miR-6515-3p, hsa-miR-660-5p, hsa-miR-6749-3p, hsa-miR-6769b-3p, hsa-miR-6780a-3p, hsa-miR-6792-3p, hsa-miR-6798-3p, hsa-miR-6809-3p, hsa-miR-6832-3p, hsa-miR-6833-3p, hsa-miR-6846-3p, hsa-miR-6867-3p, hsa-miR-6875-3p, hsa-miR-6892-3p, hsa-miR-7106-3p, hsa-miR-7113-3p,
hsa-miR-7162-5p, hsa-miR-7850-5p, hsa-miR-877-3p, hsa-miR-9-5p

microRNA set: MYOCD
